Organism: Homo sapiens
Source: Harmonizome dataset Pathway Commons Protein-Protein Interactions
Set type: interacting protein
Association: protein-protein associations from low-throughput or high-throughput protein-protein interaction data
Measurement: association by data aggregation

Genes (208):
AAR2, ACTR3, AHNAK, ANAPC1, ANAPC2, ANAPC4, ANAPC7, ANXA4, ANXA8, ANXA8L1, ARF4, BSG, BTBD1, BTBD2, BTBD9, CA2, CAPZA2, CCNA1, CCNA2, CCNB1, CCNB2, CCND1, CCNE1, CCNE2, CCNJ,
CCNO, CDC20, CDC23, CDC25C, CDC27, CDC37, CDK1, CDK13, CDK17, CDK2, CDK3, CDK5, CDK7, CDKN1A, CDKN1B, CDKN1C, CDT1, CKS2, CLPB, COPS2, COPS3, COPS4, COPS5, COPS6, COPS7A,
COPS7B, COPS8, COPS9, CORO1C, CPS1, CRBN, CREBBP, CUL1, CUL2, CUL3, CUL4A, CUL4B, CUL5, DCAF1, DCAF11, DCAF4, DDA1, DDB2, DDX5, DTL, DUSP1, DYNC1H1, ECPAS, EEF1A2, EFTUD2,
EIF4A1, ELOC, EP300, ERCC8, ESPL1, EZR, FBXO11, FBXO17, FBXO22, FBXO44, FBXO7, FBXW9, FEM1B, FOLR1, FZR1, GDI2, GMNN, GNAI2, GNB1, GNB2, GNB4, GOLGA2, GPS1, HNRNPA1, HNRNPA1L2,
HNRNPU, HSP90AA1, HSP90AB1, IDE, IMPDH2, IQGAP1, KCTD3, KIF24, KLHL13, KLHL15, KLHL20, KLHL22, KLHL24, KLHL42, KLHL8, KLHL9, LDHB, LRR1, LRRC14, MAD1L1, MAPK15, MISP, MNAT1, NEDD8, NEXN,
NRF1, NSUN2, PALM2AKAP2, PDLIM7, PGK1, PHGDH, PKM, PKMYT1, PPIA, PPL, PPP1CA, PPP1R12A, PRPF8, PSMA1, PSMA2, PSMA3, PSMA4, PSMA5, PSMA6, PSMA7, PSMB1, PSMB10, PSMB2, PSMB3, PSMB4,
PSMB5, PSMB6, PSMB7, PSMB8, PSMB9, PSMC1, PSMC2, PSMC3, PSMC4, PSMC5, PSMC6, PSMD1, PSMD10, PSMD11, PSMD12, PSMD13, PSMD14, PSMD2, PSMD3, PSMD4, PSMD5, PSMD6, PSMD7, PSMD8, PSMD9,
PSME1, PSME2, PSME3, PSMF1, RBL1, RBL2, RBX1, SERPINB5, SHKBP1, SKP1, SKP2, SNRNP200, SNRNP40, SPECC1, SPRR2A, SPRR2B, SPRR2E, SPTBN2, SSBP1, STIP1, SVIL, TCOF1, TJP1, TMOD3, TOR1AIP2,
TRIM29, TYMP, UBA1, UBC, UBE2D2, UCHL3, WEE1, ZYG11B

Set: CKS1B
CDC28 protein kinase regulatory subunit 1B. CKS1B protein binds to the catalytic subunit of the cyclin dependent kinases and is essential for their biological function. The CKS1B mRNA is found to be expressed in different patterns through the cell cycle in HeLa cells, which reflects a specialized role for the encoded protein. At least two transcript variants have been identified for this gene, and it appears that only one of them encodes a protein. [provided by RefSeq, Sep 2008] (NCBI Entrez Gene Database, 1163)
Link: http://www.ncbi.nlm.nih.gov/gene/1163
